Fanconi anemia complementation group P
Xenopus tropicalis, Alliance of Genome Resources disease annotations

A Fanconi anemia characterized by increased chromosomal instability, progressive bone marrow failure and in some cases skeletal abnormalities that has material basis in homozygous or compound heterozygous mutation in the SLX4 gene on chromosome 16p13.3.

Identifier: DOID:0111092
Synonyms: FANCP; SLX4-RELATED CONDITION
Parent terms: is a autosomal recessive disease; is a Fanconi anemia
Evidence codes: IEA electronic annotation

Associated genes (1):
- slx4 (SLX4 structure-specific endonuclease subunit): implicated via orthology, IEA based on SLX4 (Hsa), Slx4 (Mmu)
